Organism: Mus musculus
Source: Gene Ontology annotations
Aspect: molecular function
Evidence codes: IEA electronic annotation; ISO sequence orthology; ISS sequence or structural similarity

Genes annotated directly (1):
- Hat1: enables, ISS; IEA; ISO

GO term: histone methacryltransferase activity
Catalysis of the reaction: 2-methylpropenoyl-CoA + L-lysyl-[protein] = N6-methacrylyl-L-lysyl-[protein] + CoA + H+. Methacryl-CoA is a synonym of 2-methylpropenoyl-CoA.
Identifier: GO:0140218
Synonyms: histone 2-methylpropenoyl transferase activity
Parent terms: is a histone modifying activity
